Organism: Homo sapiens
Source: Harmonizome dataset DrugBank Drug Targets
Set type: drug
Association: protein-drug associations by manual literature curation
Measurement: association by literature curation

Genes (19):
CACNA1D, ALB, SCN1A, CACNA1S, CACNB3, ADRB1, CACNA1F, CACNB2, ADRA1B, KCNH2, ADRA1D, CACNB4, ADRA2A, CACNA1C, CACNB1, ADRA2C, KCNK2, ADRA1A, ADRA2B

Gene list: Dronedarone
Link: http://www.drugbank.ca/drugs/DB04855
